Organism: Homo sapiens
Source: miEAA, GO Annotations indirect mature

microRNAs (36):
- hsa-miR-106b-5p
- hsa-miR-124-3p
- hsa-miR-1286
- hsa-miR-1321
- hsa-miR-146b-3p
- hsa-miR-223-3p
- hsa-miR-3121-5p
- hsa-miR-335-5p
- hsa-miR-4436a
- hsa-miR-4455
- hsa-miR-4510
- hsa-miR-451a
- hsa-miR-4709-3p
- hsa-miR-4739
- hsa-miR-4756-5p
- hsa-miR-5000-3p
- hsa-miR-548ac
- hsa-miR-548as-3p
- hsa-miR-548bb-3p
- hsa-miR-548d-3p
- hsa-miR-548h-3p
- hsa-miR-548z
- hsa-miR-552-5p
- hsa-miR-6077
- hsa-miR-6127
- hsa-miR-6129
- hsa-miR-6130
- hsa-miR-6133
- hsa-miR-6771-3p
- hsa-miR-6782-5p
- hsa-miR-6873-5p
- hsa-miR-6880-5p
- hsa-miR-7106-5p
- hsa-miR-766-5p
- hsa-miR-92a-1-5p
- hsa-miR-93-5p

microRNA set: short-term memory (GO:0007614)
